Organism: Homo sapiens
Source: miEAA, miRPathDB GO Biological process mature

microRNAs (2):
- hsa-miR-138-5p
- hsa-miR-27a-5p

microRNA set: cholesterol storage
